GO term: positive regulation of sperm capacitation
Species: Rattus norvegicus
Database: Gene Ontology annotations
Description: Any process that activates or increases the frequency, rate or extent of sperm capacitation.
Identifier: GO:1902492
Synonyms: up regulation of sperm capacitation; up-regulation of sperm capacitation; upregulation of sperm capacitation
Parent terms: is a positive regulation of multicellular organismal process; is a regulation of sperm capacitation; is a positive regulation of cell maturation; is a positive regulation of reproductive process
Regulates: positively regulates sperm capacitation
Aspect: biological process
Evidence codes: ISO sequence orthology; ISS sequence or structural similarity

Genes annotated directly (2):
- Adam7 (ADAM metallopeptidase domain 7): involved in, ISS; ISO
- Tmprss12 (transmembrane serine protease 12): involved in, ISO
